# Mesangial Cell Dysfunction in Diabetic Nephropathy

Organism: Homo sapiens
Source: Enrichr library Elsevier Pathway Collection
Set type: genes taking part in a curated pathway
Resource: http://www.transgene.ru/disease-pathways/

Genes (49):
AGER, AGT, AGTR1, AKT1, CDC42, CREB1, DAXX, FN1, FOS, GNA11, GNAQ, GRB2, IL6, JUN, KRAS, MAP2K1, MAP2K2, MAP2K3, MAP2K4, MAP2K6, MAP3K1, MAP3K5, MAPK1, MAPK14, MAPK3,
MAPKAPK2, MAPKAPK3, MMP12, MMP2, MMP3, MMP9, MTOR, MYC, PDPK1, PRKCB, PRKCD, PTK2B, SHC1, SLC2A1, SMAD2, SMAD3, SMAD4, SOS1, SP1, SRC, TGFB1, TGFBR1, TGFBR2, TNF
